Organism: Homo sapiens
Source: Enrichr library Rummagene signatures
Set type: gene sets mined from supplementary tables of open-access papers
Resource: https://rummagene.com/

Labelled down (351):
ABCC8, ABLIM2, ACSBG1, ACSL3, ACSL6, ACTN2, ACTN4, ACTR2, ACTR3, ADAM11, ADAM23, ADCY2, ADCY9, ADD1, ADD2, ADD3, ADSS1, AGAP2, AGPAT3, AJM1, AKAP5, ALCAM, ALDH1L1, ALDH3B1, ALDOC,
ANK1, ANK2, ANK3, ANKRD63, ANP32B, ANXA11, ANXA6, AQR, ARHGEF2, ARPC2, ARRB1, ASPNAT, ATP12A, ATP1A1, ATP1A2, ATP1A3, ATP1A4, ATP1B1, ATP1B2, ATP2A2, ATP2B1, ATP2B2, ATP2B3, BCAN, BIRC6,
BSG, BUB3, CACNA1C, CACNA1E, CACNA2D1, CACNA2D2, CADM2, CCDC177, CCNY, CD47, CDKL5, CHL1, CHRM1, CLMN, CNOT12, CNP, CNTFR, CNTN1, CNTN2, CNTN3, CNTN4, CNTNAP1, CNTNAP2, CORO2B, CORO7,
CPM, CPNE1, CRACDL, CSPG4, CSRP1, CTNNA1, CTNNA2, CTNND1, CTTNBP2, DAAM1, DAAM2, DAGLA, DBH, DBN1, DDAH1, DES, DHRS7, DLG3, DMTN, DOCK10, DOCK4, DPP6, DST, EDC4, EFCAB5,
EFR3A, EIF3A, EMD, ENPP6, EPB41, EPB41L1, EPB41L2, EPB41L3, EPHB2, EPPK1, EPRS1, EPS15, ERC2, ERMP1, EWSR1, EZR, FIBCD1, FMNL2, FRRS1L, FUS, GABBR1, GABBR2, GABRA4, GALNT1, GFAP,
GJA1, GJC3, GLUL, GNA11, GNAQ, GNAS, GNAZ, GPC1, GPC4, GPC5, GPM6B, GPR158, GPRIN1, GPRIN3, GPT, GRIA1, GRIA2, GRIA3, GRID1, GRIK2, GRIN2A, GRM2, GRM5, GSTM1, GSTM5,
GUCY1A2, GUCY1B1, HCN2, HHATL, HNRNPA2B1, HNRNPA3, HNRNPK, HNRNPM, HNRNPR, HNRNPU, HNRNPUL2, HSD11B1, HSPA12A, IDE, IGSF8, IGSF9B, IL1RAP, INA, IQGAP2, ITFG1, ITGAV, ITPKA, ITPR1, KALRN, KCNB1,
KCND2, KCNIP4, KCNMA1, KCTD12, KCTD16, KHSRP, KIAA1549, KRT1, KRT14, KRT16, KRT17, KRT19, KRT2, KRT5, KRT6A, KRT6B, KRT6C, KRT7, KRT73, KRT76, KRT77, KRT79, KRT8, KRT85, L1CAM,
LGI1, LLGL1, LMNA, LMNB1, LMNB2, LMO7, LMTK3, LRP1, LRRC7, LRRC8A, LUZP1, LYN, MACF1, MAG, MAGI1, MAP1A, MAP1B, MAP7D2, MATR3, MBP, MECP2, MGAT4B, MOG, MPP2, MPP3,
MPRIP, MSI2, MSN, MTCL3, MTDH, MTHFD1, MYCBP2, MYH14, MYH9, MYO1D, MYO5A, MYO6, NCAM1, NCAM2, NEBL, NECTIN1, NEFH, NEFL, NEFM, NEGR1, NFASC, NPTN, NRCAM, NRXN2, NSF,
NTRK3, NUCLEOLIN, OLFM1, OMG, PACSIN3, PAG1, PALM, PALM2AKAP2, PALS2, PKP2, PLCB3, PLEC, PLPPR2, PLPPR4, PLXNA1, PLXNA2, PLXNA4, PLXNB1, PLXNB2, PLXND1, PPP1R9A, PPP1R9B, PREX2, PRKAR2A, PRKCG,
PRNP, PRXL2A, PSD, PTPN1, PTPRA, PTPRD, PTPRF, PTPRJ, PTPRS, PTPRZ1, QKI, RANBP2, RBM3, RGS7BP, RHOG, RTN1, RTN3, RYR2, RYR3, SCN1A, SCN2A, SCN3A, SCN5A, SCN8A, SEMA7A,
SEZ6L2, SIPA1L1, SIPA1L3, SIRPA, SIRT2, SLC12A2, SLC12A5, SLC12A6, SLC1A2, SLC1A3, SLC24A2, SLC27A1, SLC2A1, SLC38A3, SLC3A2, SLC4A4, SLC4A7, SLC4A8, SLC6A11, SLC8A2, SND1, SNRNP200, SNRPD2, SORBS2, SORCS2,
SPTAN1, SPTB, SPTBN1, SPTBN2, SPTBN4, STRN4, STX1B, STXBP6, SUB1, SYNE1, SYNGAP1, SYNPO, SYT7, TAGLN3, TARS3, TJP1, TJP2, TLN1, TMOD1, TMPO, TNR, TRPM3, VCAN, VCL, VIM,
WIPF3

Gene list: PMC9733344-13195 2022 1127 MOESM21 ESM.xlsx-SYNGO Down Input List
Study: PMC9733344
